Organism: Mus musculus
Source: Mouse Genome Informatics, Mammalian Phenotype annotations of single-gene genotypes

Genes whose perturbation gives this phenotype (4):
- Atp6ap2 (ATPase, H+ transporting, lysosomal accessory protein 2): Atp6ap2<em1Nira>/Y PMID:33890822
- Rcn2 (reticulocalbin 2): Rcn2<tm1b(KOMP)Wtsi>/Rcn2<tm1b(KOMP)Wtsi> PMID:30943068
- Sgk1 (serum/glucocorticoid regulated kinase 1): Sgk1<tm1Kuhl>/Sgk1<tm1Kuhl> PMID:31815093
- Umod (uromodulin): Umod<tm1Kuma>/Umod<tm1Kuma> PMID:24324041

Phenotype: decreased susceptibility to hypertension
less likely than normal to develop sustained high blood pressure at a level that is likely to result in cardiovascular disease and/or other pathological states
Identifier: MP:0012046
Parent terms: is a hypertension
